Organism: Candida albicans SC5314
Source: Gene Ontology annotations
Aspect: biological process
Evidence codes: IBA biological aspect of ancestor; IEA electronic annotation

Genes annotated directly (1):
- SPO11 (Spo11p): acts upstream of or within, IEA | involved in, IBA

Genes annotated directly: acts upstream of or within, IEA (6):
- CAALFM_C304040WA (uncharacterized protein)
- RAD57 (putative DNA-dependent ATPase)
- MPH1 (3'-5' DNA helicase)
- MSH3 (mismatch repair protein)
- RAD1 (ssDNA endodeoxyribonuclease)
- CAALFM_C207530CA (serine/threonine protein kinase)

Genes annotated directly: involved in, IBA (5):
RAD51, DLH1, RDH54, CAALFM_CR01790CA, RAD54

Further genes annotated to more specific terms (12):
CAALFM_C112840WA, CAALFM_C402820WA, CAALFM_C406150CA, CAALFM_C600540WA, CAALFM_C600770CA, CAALFM_CR10180WA, CDC28, MRE11, RAD50, SKP1, TEL1, TOP2

GO term: reciprocal meiotic recombination
The cell cycle process in which double strand breaks are formed and repaired through a single or double Holliday junction intermediate. This results in the equal exchange of genetic material between non-sister chromatids in a pair of homologous chromosomes. These reciprocal recombinant products ensure the proper segregation of homologous chromosomes during meiosis I and create genetic diversity.
Identifier: GO:0007131
Synonyms: gene conversion with reciprocal crossover
Parent terms: is a reciprocal homologous recombination; is a meiotic cell cycle process; part of meiosis I
Child terms with annotated genes: meiotic joint molecule formation (2); resolution of meiotic recombination intermediates (7); meiotic strand invasion involved in reciprocal meiotic recombination (2); chiasma assembly (1); regulation of meiotic DNA double-strand break formation involved in reciprocal meiotic recombination (2); double-strand break repair involved in meiotic recombination (3)
